Organism: Homo sapiens
Source: miEAA, NPInter mature

microRNAs (1):
hsa-miR-139-3p

microRNA set: MAST4-IT1
